Organism: Candida tropicalis MYA-3404
Source: Gene Ontology annotations
Aspect: biological process
Evidence codes: IEA electronic annotation

Genes annotated directly (1):
- DNM1 (dynamin-related GTPase): acts upstream of or within, IEA

GO term: mitochondrial fission
The division of a mitochondrion within a cell to form two or more separate mitochondrial compartments.
Identifier: GO:0000266
Synonyms: mitochondrial division
Parent terms: is a mitochondrion organization; is a organelle fission
